compound sense organ
Drosophila melanogaster, FlyEnrichr library Anatomy GeneRIF

Set type: genes linked to the term through PubMed papers that mention both

Genes (17):
- ato (atonal)
- bsk (basket)
- dpp (decapentaplegic)
- elB (elbow B)
- ey (eyeless)
- eya (eyes absent)
- gl (glass)
- hb (hunchback)
- hth (homothorax)
- Inx3 (Innexin 3)
- Lar (Leukocyte-antigen-related-like)
- noc (no ocelli)
- Pph13 (PvuII-PstI homology 13)
- Ptp69D (Protein tyrosine phosphatase 69D)
- Rh7 (Rhodopsin 7)
- sdk (sidekick)
- wg (wingless)
